GO0043229 intracellular organelle
Mus musculus, miEAA, miRWalk GO mature

microRNAs (19):
- mmu-miR-451a
- mmu-miR-297a-5p
- mmu-miR-425-5p
- mmu-miR-149-5p
- mmu-miR-181a-5p
- mmu-miR-17-5p
- mmu-miR-26a-5p
- mmu-miR-34b-5p
- mmu-miR-362-5p
- mmu-miR-190a-5p
- mmu-miR-9-5p
- mmu-miR-301b-3p
- mmu-miR-19b-3p
- mmu-miR-324-3p
- mmu-miR-223-3p
- mmu-miR-340-5p
- mmu-miR-7b-5p
- mmu-miR-24-3p
- mmu-miR-124-3p
